Transcription factor: Tdg (thymine DNA glycosylase)
Species: Mus musculus
Database: TransmiR v3, ChIP-seq

Level 1: binding at a predicted promoter (4):
- mmu-mir-7002
- mmu-mir-101c
- mmu-mir-6236
- mmu-mir-1970b

Level 2: binding at a promoter supported by high-throughput data (2):
mmu-mir-6418, mmu-mir-7672
